# ROSE Cluster 1

Organism: Homo sapiens
Source: DisGeNET, all sources
Class: Neoplastic Process

Score below 0.1, mostly text-mined (14):
- TNFRSF1A (TNF receptor superfamily member 1A)
- AKT1 (AKT serine/threonine kinase 1)
- AR (androgen receptor)
- CAT (catalase)
- CRHR1 (corticotropin releasing hormone receptor 1)
- ERBB2 (erb-b2 receptor tyrosine kinase 2)
- GPX1 (glutathione peroxidase 1)
- GSTP1 (glutathione S-transferase pi 1)
- SOAT1 (sterol O-acyltransferase 1)
- SOD2 (superoxide dismutase 2)
- TNF (tumor necrosis factor)
- TRADD (TNFRSF1A associated via death domain)
- MIR21 (microRNA 21)
- LINC02210-CRHR1 (LINC02210-CRHR1 readthrough)

UMLS: C4049636
